# positive regulation of developmental growth

Organism: Drosophila melanogaster
Source: Gene Ontology annotations
Aspect: biological process
Evidence codes: IEA electronic annotation; IMP mutant phenotype

Any process that activates, maintains or increases the rate of developmental growth.

Genes annotated directly (8):
- mbt (mushroom bodies tiny): involved in, IMP PMID:30582233
- Mad (Mothers against dpp): involved in, IEA
- Smox (Smad on X): involved in, IEA
- Med (Medea): involved in, IEA
- PICK1 (Protein interacting with C kinase 1): involved in, IMP PMID:23630454
- mir-ban (bantam): involved in, IMP PMID:31331981
- Myc (Myc): involved in, IMP PMID:18177722
- pico (pico): involved in, IMP PMID:19000833

Further genes annotated to more specific terms (99):
- chic (chickadee)
- jub (Ajuba LIM protein)
- stan (starry night)
- ebi (ebi)
- yki (yorkie)
- Octbeta2R (Octopamine beta2 receptor)
- Ilp6 (Insulin-like peptide 6)
- Pak (p21-activated kinase)
- btsz (bitesize)
- wap (wings apart)
- vito (viriato)
- Egfr (Epidermal growth factor receptor)
- Snx16 (Sorting nexin 16)
- Pi3K92E (Phosphatidylinositol 3-kinase 92E)
- PIP4K (Phosphatidylinositol 5-phosphate 4-kinase)
- btl (breathless)
- Pdk1 (Phosphoinositide-dependent kinase 1)
- p38b (p38b MAP kinase)
- Tcs5 (Threonyl-carbamoyl synthesis 5)
- Hr4 (Hormone receptor 4)
- cpb (capping protein beta)
- Ank2 (Ankyrin 2)
- RhoGAP92B (Rho GTPase activating protein at 92B)
- Rheb (Ras homolog enriched in brain)
- Rac1 (Rac1)
- rictor (rapamycin-insensitive companion of Tor)
- RhoGAP68F (Rho GTPase activating protein at 68F)
- Orct2 (Organic cation transporter 2)
- sNPF (short neuropeptide F precursor)
- caz (cabeza)
- spict (spichthyin)
- Desat1 (Desaturase 1)
- Seipin (seipin)
- ey (eyeless)
- Rassf (Ras association family member)
- Synd (Syndapin)
- lic (licorne)
- Zyx (Zyxin)
- spas (spastin)
- dlg1 (discs large 1)
- shot (short stop)
- Arp2 (Actin-related protein 2)
- sNPF-R (short neuropeptide F receptor)
- Vav (Vav guanine nucleotide exchange factor)
- pcm (pacman)
- sax (saxophone)
- chico (chico)
- trio (trio)
- Vang (Van Gogh)
- step (steppke)
- mir-315 (mir-315 stem loop)
- Sec8 (Secretory 8)
- htl (heartless)
- Sdc (Syndecan)
- Abp1 (Actin binding protein 1)
- mnb (minibrain)
- fz (frizzled)
- nmo (nemo)
- Trpml (Transient receptor potential cation channel, mucolipin)
- wg (wingless)
- dsh (dishevelled)
- cac (cacophony)
- ssp (sunspot)
- tsl (torso-like)
- Hipk (Homeodomain interacting protein kinase)
- Gbp1 (Growth-blocking peptide 1)
- simj (simjang)
- stau (staufen)
- upd2 (unpaired 2)
- p53 (p53)
- Ilp2 (Insulin-like peptide 2)
- Nf1 (Neurofibromin 1)
- tkv (thickveins)
- mir-219 (mir-219 stem loop)
- dpp (decapentaplegic)
- mTor (mechanistic Target of rapamycin)
- CG42638 (uncharacterized protein)
- Wbp2 (WW domain binding protein 2)
- Akt (Akt kinase)
- InR (Insulin-like receptor)
- bchs (blue cheese)
- wnd (wallenda)
- Smn (survival motor neuron)
- Wnt5 (Wnt oncogene analog 5)
- dachs (dachs)
- gbb (glass bottom boat)
- Sin1 (SAPK-interacting protein 1)
- Tctp (Translationally controlled tumor protein)
- dar1 (dendritic arbor reduction 1)
- atl (atlastin)
- Actbeta (Activin-beta)
- Arp3 (Actin-related protein 3)
- Arfip (Arfaptin)
- kis (kismet)
- pk (prickle)
- mir-8 (mir-8 stem loop)
- Hr51 (Hormone receptor 51)
- wit (wishful thinking)
- pnut (peanut)

Identifier: GO:0048639
Synonyms: up regulation of developmental growth; up-regulation of developmental growth; upregulation of developmental growth
Parent terms: is a positive regulation of growth; is a regulation of developmental growth; is a positive regulation of developmental process
Regulates: positively regulates developmental growth
Child terms with annotated genes: positive regulation of multicellular organism growth (28); positive regulation of imaginal disc growth (18); positive regulation of axon extension (14); positive regulation of synaptic assembly at neuromuscular junction (45); positive regulation of organ growth (13); positive regulation of sprouting of injured axon (4); positive regulation of dendrite extension (1)
